Gene set: Cardiofaciocutaneous syndrome
Species: Homo sapiens
Database: Enrichr library Jensen DISEASES
Set type: genes associated with a disease
Resource: http://diseases.jensenlab.org/

Genes (13):
- SPRED1 (sprouty related EVH1 domain containing 1)
- MAP2K2 (mitogen-activated protein kinase kinase 2)
- PTPN11 (protein tyrosine phosphatase non-receptor type 11)
- MAP2K1 (mitogen-activated protein kinase kinase 1)
- MAP2K7 (mitogen-activated protein kinase kinase 7)
- RASA1 (RAS p21 protein activator 1)
- POGZ (pogo transposable element derived with ZNF domain)
- HRAS (HRas proto-oncogene, GTPase)
- SOS1 (SOS Ras/Rac guanine nucleotide exchange factor 1)
- KRAS (KRas proto-oncogene, GTPase)
- SHOC2 (SHOC2 leucine rich repeat scaffold protein)
- KRT74 (keratin 74)
- JAKMIP1 (janus kinase and microtubule interacting protein 1)
